# blmp-1 (B lymphocyte-induced maturation protein 1 homolog)

Organism: Caenorhabditis elegans
Source: ChIP-Atlas target genes
Method: ChIP-seq peaks within 1 kb of the transcription start site, averaged over public experiments; at most 1,000 genes are listed

Genes ranked by mean peak score (1000):
K08F9.4, K08F9.1, lam-1, W03F8.4, tag-340, nhl-2, edc-4, dpy-27, C16E9.2, mai-2, B0546.4, nrde-4, atf-2, ubc-7, K01A2.5, nhr-91, frm-5.2, F41C3.11, T28B8.1, cwf-19L1, atf-8, strm-1, cic-1, rbx-1, ZK287.7,
set-16, drr-2, ccch-1, che-14, trpp-9, F56C9.10, ekl-4, Y105E8A.13, ZK154.6, ZK154.5, Y105E8A.20, pqn-51, K11D12.14, fkb-5, ptr-10, F55F8.7, T06A4.3, T06A4.1, mif-4, ipla-6, ZC13.1, atfs-1, rpl-36A, nuo-1, C09H10.4,
mppb-1, fem-3, smgl-1, Y57G11C.8, dve-1, pkhm-2, C47E12.13, din-1, tub-2, Y71G12A.5, K11D2.4, lgg-2, nbs-1, K08B12.1, C26H9A.3, tba-1, cox-5B, Y97E10AR.1, immp-1, gbf-1, mcrs-1, atp-1, ctf-8, T22C1.5, T26G10.1,
T04C12.11, T04C12.1, C55C3.8, lin-15B, nhr-50, dpy-8, ztf-9, F22D3.4, R07E3.6, nhr-135, ccm-3, usp-14, lpr-4, C09G9.1, C33A12.3, sec-31, Y80D4G.2, trap-2, ile-2, Y54G2A.76, egg-6, sao-1, R10D12.13, Y62E10A.3, dpy-31,
fipr-17, Y48A6B.3, F56B3.2, T09B4.4, clec-9, gsp-2, T26C5.2, T07F12.1, dyf-4, rpl-3, unc-82, T01C8.2, lrk-1, col-149, sma-3, bath-38, F52H3.11, lin-23, rpm-1, rpl-11.2, dpy-3, mig-32, F11A10.6, C03A3.2, iff-2,
F54C9.14, prp-6, col-92, add-2, ubr-5, F29D10.1, lpr-3, col-80, adt-1, magi-1, rpl-37A, bop-1, ndk-1, cert-1, rpl-15, K11H12.8, K11H12.1, C35A11.2, serp-1.1, cwf-19L2, cul-5, cbd-1, rps-27A, zig-11, gpa-7,
M03B6.3, gcy-28, scpl-3, rpms-1, nhr-256, smk-1, fip-4, rps-15, F36A2.9, fahd-1, ZK688.5, dpy-20, dlg-1, F55D12.1, F52E1.2, nfki-1, R06A10.4, col-88, miz-1, dip-2, rfc-1, pmp-3, F43G6.8, suro-1, F13H10.6,
F39E9.14, daf-14, K02A6.3, F32D8.3, Y22D7AL.9, tex-2, cyn-7, bath-36, rpl-35, rab-18, par-2, kbp-4, trap-3, sec-61.B, tmbi-4, jun-1, C05C10.3, C50F4.6, his-37, W02C12.2, eef-1B.1, aco-2, gst-33, pfkb-1.2, hpo-11,
mans-2, jhdm-1, mrck-1, eif-2Bbeta, Y47H9C.8, H05C05.1, inx-13, C16D2.1, pek-1, dpy-10, T14B4.19, dnj-1, B0035.15, elo-1, tasp-1, rnf-113, K01G5.10, Y54G11A.7, rsu-1, rps-28, Y41D4B.4, T06D8.10, cst-1, gldi-8, nra-3,
usp-4, R02D5.9, R02D5.4, T06E8.2, spc-1, eef-1G, ctf-4, F49E2.5, mlk-1, F17H10.1, dep-1, insc-1, dhhc-4, ZK757.1, perm-5, C55C3.73, spsb-1, cls-2, R107.5, vhp-1, ifbp-1, F13D11.4, lact-5, F53H4.3, C26B9.3,
col-94, col-93, Y59A8B.24, ska-3, rps-12, F45D3.1, rml-5, gsox-1, C05C10.7, T11G6.4, unc-33, sym-1, aipl-1, hpo-2, eef-2, clsp-1, rps-19, hsr-9, Y71H2AM.6, F59E11.5, gldi-7, C14A4.9, C14A4.8, pbs-1, K08D12.3,
tag-297, T27A10.6, F02E9.5, acp-5, lin-9, scm-1, tra-3, dld-1, nspg-9, prp-8, bath-42, pqn-70, C44C1.1, cst-2, C24A8.6, F52A8.1, ZK1053.2, wapl-1, htz-1, sec-16A.1, set-21, rpl-7A, R01H10.4, rin-1, T03F1.6,
T19A5.3, mig-21, F01F1.2, let-711, vha-8, C17H12.2, C08H9.15, zak-1, H14E04.2, nas-13, chmp-7, col-160, col-159, citk-1, F21G4.1, cnnm-2, R04E5.9, ZK1248.17, Y73E7A.8, H41C03.3, EGAP1.1, hat-1, M03C11.3, F47G3.3, M04B2.4,
sups-1, puf-9, atat-2, wdr-62, B0303.11, K02E10.6, K02E10.4, Y71H2B.8, B0303.7, pfd-1, aha-1, F01G4.6, C25A1.15, myrf-1, drap-1, rga-1, aars-1, T01D3.3, rfip-1, wrt-3, F48F7.5, ztf-7, ssp-28, blmp-1, T10G3.3,
gly-20, fzr-1, isy-1, vps-60, F41E6.15, ndab-2, T14B1.1, rabr-1, somi-1, gras-1, F30F8.1, dapk-1, rps-20, T28C6.7, klp-13, ZK792.12, sym-4, eelo-2, pptr-1, eor-2, rpl-12, lin-54, kin-29, rps-23, dpm-3,
let-70, klc-1, atg-7, sdn-1, lars-1, R74.2, ptr-1, eef-1A.1, C07B5.8, F58E6.11, nsy-4, nspa-5, nspa-4, ZC412.10, unc-97, afd-1, nhr-57, B0205.4, pqn-18, ZK1290.5, xnp-1, malt-1, ceh-38, C15F1.2, aakg-5,
K08D8.6, K08D8.1, lon-3, R12C12.6, R12C12.5, snb-1, rop-1, nhr-232, metl-1, col-47, jmjd-2, T16G1.2, W03F9.4, cutl-25, tmem-131, smcr-8, elo-4, rpb-3, pas-4, mans-3, ruvb-2, T22D1.18, mecr-1, hog-1, sec-61.G,
gta-1, F32D8.13, aakg-1, Y57G11C.5, pph-4.1, Y75B8A.31, par-3, ZK909.3, F31F7.1, ztf-30, akt-2, F35C12.7, F35C12.3, rpl-22, ify-1, dnj-25, rfc-4, sre-47, nhr-58, fbxa-75, ptps-1, sco-1, C01F1.6, rml-4, T04F3.1,
R05H11.2, hpo-36, F17E5.2, C02E7.7, C02E7.6, kin-20, soc-1, ppm-1.A, pmt-2, gly-11, rsf-1, nhr-202, set-26, tsr-2, F17C11.4, ZC506.1, clc-2, atf-6, C53C11.4, coq-1, mog-4, ugt-64, K01A2.10, Y102A11A.5, rpl-19,
R02D5.1, trf-2, mtm-5, Y34B4A.7, vha-12, pck-2, C26B9.2, timp-1, tmyb-1, cuti-1, nep-26, gbh-1, rme-4, slc-25A37, let-607, sop-2, lron-10, hpr-9, T04A11.1, B0041.5, B0041.12, rpl-18A, prp-19, emb-1, cyc-2.1,
Y17G9B.5, K10D2.5, F58D5.5, C36B1.9, rpl-10a, Y71F9AL.9, cec-1, epic-1, lpr-1, epg-9, bet-2, dpy-9, glit-1, dnj-14, col-128, lgg-1, ets-4, C05D10.4, zipt-9, W09D10.5, T04A11.4, sqv-4, kynu-1, spp-22, mrps-21,
jmjd-1.2, F29B9.11, F46H5.2, C02F5.5, C02F5.14, rpn-9, T06D8.9, Y32G9A.2, F11G11.13, nhr-25, gpap-1, scpr-1, zip-1, oac-46, F55A11.8, F55A11.7, F25D1.3, cutl-1, prps-1, F53F1.2, gsto-2, ppm-2, nduf-2.2, dlc-1, pole-3,
wwp-1, bus-4, tbc-6, nhr-85, hlh-30, F36A2.7, T25F10.3, lmd-1, idha-1, zip-9, F17C11.26, hsp-25, clp-7, F28C10.3, bli-4, fat-3, sfxn-5, W09B6.4, zer-1, T24C4.5, set-4, cpn-2, acbp-8, tag-51, rnp-5,
cox-6B, nduc-2, Y71H2AM.20, rps-10, tmem-39, W03D8.11, gba-3, cept-1, ntl-11, myrf-2, vig-1, chd-7, C06B3.7, C06B3.6, F09E10.6, ptr-2, C34C6.3, mys-4, mdt-19, apb-1, F18E3.13, F18E3.12, mcm-4, Y39G10AR.32, F26H9.5,
arrd-19, F35F10.1, taf-3, F23H12.5, mig-5, cct-1, rsp-7, snu-13, dpy-2, rpl-28, mrpl-49, Y38H8A.1, ash-2, nosr-1, dhs-29, pkc-3, H42K12.3, sld-2, larp-5, dyn-1, F47B7.2, pmpl-1, pdi-6, cebp-1, cest-33,
lin-13, rab-5, nmat-2, mtm-3, sax-7, hint-3, dnj-13, F54D5.9, fat-4, egl-4, rab-14, nipi-3, eor-1, trpp-4, glf-1, H04M03.11, F01F1.14, C28H8.5, rpl-41.2, rpl-41.1, gnrr-1, cox-5A, rsp-2, rsp-1, Y18D10A.4,
pyk-1, Y7A5A.2, Y7A5A.13, glo-4, Y8A9A.2, pfn-2, mec-19, C49G9.2, F28H6.6, unc-115, ncl-1, ptr-11, thoc-7, cnt-1, snpn-1, soc-2, top-2, npp-3, cdk-7, rps-4, apt-9, Y43B11AR.3, C01B10.11, rps-15A, polh-1,
mup-4, gut-2, gmps-1, eea-1, cap-2, acl-6, F19B10.1, F08F3.8, unc-14, set-20, lfe-2, gpx-5, hcp-1, spk-1, K10B2.4, B0464.9, alg-1, vdac-1, tim-1, spat-2, Y75B8A.23, R05G6.5, chup-1, unc-112, fbxa-90,
efl-1, coel-1, ret-1, zfp-3, wdr-23, gln-3, C14H10.2, rps-24, kcc-1, wshc-2, rbc-2, ndua-8, Y54F10AM.15, aqp-2, swp-1, rpl-23, cup-14, ndub-8, cdh-12, tmed-1, lex-1, cyp-13A2, F32D8.7, cdc-48.1, C06A1.6,
F55H12.2, attf-2, F09G2.2, Y54G11A.2, srh-46, cept-2, F10D7.5, col-65, pab-2, pqn-59, spas-1, spcs-3, K12H4.6, K12H4.5, K12H4.3, Y57G11C.1130, B0365.9, pqn-21, cye-1, snr-3, rsp-5, col-3, col-117, nurf-1, tmed-10,
F59A3.7, orc-5, cyb-1, cbp-1, F37C12.21, F37C12.10, C38H2.2, pfkb-1.1, mat-1, nfya-1, lsd-1, zfyv-19, lips-3, twf-2, tba-2, C47B2.2, icd-2, mcu-1, tatn-1, best-14, fbp-1, Y64H9A.2, tom-1, mmad-1, Y76A2B.4,
nhr-1, sta-2, F58E6.13, F38B7.3, F38B7.17, F37C4.4, rig-1, dmd-6, cpsf-1, F40B5.2, ape-1, Y53F4B.9, Y53F4B.11, C07A4.2, inx-12, acs-22, unc-43, dhs-25, D1005.4, D1005.10, vps-32.1, icd-1, C56C10.7, F16G10.14, C37C3.9,
C37C3.2, C37C3.18, xbx-6, klp-6, sir-2.2, ntl-2.1, pygo-1, hpo-10, ahsa-1, C01G10.7, egg-5, ksr-2, tre-1, dad-1, lin-49, sax-1, rpl-29, tmem-24, R11G1.2, R04F11.5, R04F11.2, B0513.4, skr-21, grk-1, F19C6.2,
grd-1, ztf-2, crh-1, F07H5.13, F02C12.3, jtr-1, Y77E11A.7, cup-5, gda-2, epg-7, stau-1, sec-22, ceh-20, F17H10.2, sdc-2, rps-3A, ifet-1, M03F4.6, K02C4.5, tdo-2, C28H8.2, F47D12.9, vha-1, sqv-3, mrps-9,
phf-34, prel-3, siah-1, cyp-33C4, plrg-1, nrde-2, atad-3, C27C12.4, C27C12.1, unc-23, sqd-1, pir-2, aak-2, hsp-60, gtbp-1, Y22D7AL.10, K08F4.3, vps-39, rpl-18, asb-2, C48E7.1, ptp-1, lin-66, abu-13, H05C05.2,
ucr-2.1, nmat-1, exos-1, F26F12.3, C09H10.5, rheb-1, F54F2.6, aagr-3, idh-2, C34F6.7, C34F6.5, K02D10.3, K02D10.1, maa-1, hsp-90, C47E8.4, C47E8.11, C18D11.3, tent-5, npl-4.1, ttc-7, ddp-1, mrps-7, frm-1, Y57G11C.3,
zyx-1, meic-1, sur-5, sms-2, nhr-48, arr-1, C14A11.9, cts-1, mrpl-55, C11G10.1, mpk-2, atp-3, F27C1.2, rsp-6, otub-2, C33H5.13, Y24D9A.6, prmt-9, prx-1, cyn-11, mgrn-1, wip-1, larp-1, adh-1, pde-2,
eif-3.B, xpo-1, uvs-1, tram-1, egas-1, atp-4, alh-4, T05H4.11, C24F3.2, Y48G8AR.8, lgl-1, fust-1, cyn-6, R13A5.7, F25E5.9, F25E5.8, C43G2.3, pck-1, nlp-4, F59C6.18, ppm-1.D, mdt-6, Y57E12AL.6, Y57E12AL.1, Y54F10BM.13,
nhr-49, affl-2, snrp-40.1, dpy-23, F08G12.3, Y41G9A.5, Y41G9A.10, F08G2.5, lact-3, dpy-18, unc-40, npp-7, C15C6.3, ubql-1, pdi-3, wts-1, T20F10.2, nhr-22, hrpa-1, mig-15, T07E3.4, mstr-1, rpsa-1, F28F9.3, B0393.8,
svh-5, hmgs-1, F25B4.4, pcmd-1, dhhc-7, T04C12.9, osr-1, nhr-47, dnj-19, atp-2, C34E10.12, C34E10.10, slrp-1, T26A8.4, pdtf-1, K10B4.3, rhy-1, gap-3, C18D11.1, gdi-1, catp-6, F01G10.10, sut-2, pph-1, pdi-2
